Organism: Canis lupus familiaris
Source: Gene Ontology annotations
Aspect: biological process
Evidence codes: IEA electronic annotation

Genes annotated directly (1):
- SFRP1 (secreted frizzled related protein 1): involved in, IEA

Further genes annotated to more specific terms (1):
- SMAD6 (SMAD family member 6)

GO term: dorsal/ventral axis specification
The establishment, maintenance and elaboration of the dorsal/ventral axis. The dorsal/ventral axis is defined by a line that runs orthogonal to both the anterior/posterior and left/right axes. The dorsal end is defined by the upper or back side of an organism. The ventral end is defined by the lower or front side of an organism.
Identifier: GO:0009950
Synonyms: dorsal-ventral axis specification; dorsoventral axis specification
Parent terms: is a axis specification; part of dorsal/ventral pattern formation
Child terms with annotated genes: zygotic specification of dorsal/ventral axis (1)
